GO term: omega-hydroxyceramide transacylase activity
Species: Rattus norvegicus
Database: Gene Ontology annotations
Description: Catalysis of the reaction: an N-(omega-hydroxy-ultra-long chain fatty acyl)-sphingoid base + a (9Z,12Z)-octadecadienoyl-containing triacyl-sn-glycerol = an N-[omega-(9Z,12Z-octadecadienoyloxy)-O-ultra-long chain fatty acyl]-sphingoid base + a diacylglycerol.
Identifier: GO:0106341
Parent terms: is a acyltransferase activity, transferring groups other than amino-acyl groups
Aspect: molecular function
Evidence codes: IEA electronic annotation; ISO sequence orthology

Genes annotated directly (1):
- Pnpla1 (patatin like domain 1, omega-hydroxyceramide transacylase): enables, IEA; ISO
